Acute HIV infection
Homo sapiens, DisGeNET, all sources

UMLS: C0343752
Class: Disease or Syndrome

Score below 0.1, mostly text-mined (48):
- CD9 (CD9 molecule)
- TMED2 (transmembrane p24 trafficking protein 2)
- TPPP (tubulin polymerization promoting protein)
- CHP1 (calcineurin like EF-hand protein 1)
- NRSN1 (neurensin 1)
- H3P19 (H3 histone pseudogene 19)
- AGRP (agouti related neuropeptide)
- GZMA (granzyme A)
- SRY (sex determining region Y)
- ARTN (artemin)
- JAG1 (jagged canonical Notch ligand 1)
- FAS (Fas cell surface death receptor)
- CD28 (CD28 molecule)
- FABP2 (fatty acid binding protein 2)
- FCGR1A (Fc gamma receptor Ia)
- FCGR1BP (Fc gamma receptor Ib, pseudogene)
- FCGR3A (Fc gamma receptor IIIa)
- CBLIF (cobalamin binding intrinsic factor)
- HLA-B (major histocompatibility complex, class I, B)
- IFNA1 (interferon alpha 1)
- IFNA13 (interferon alpha 13)
- IL2 (interleukin 2)
- IL6 (interleukin 6)
- IL9 (interleukin 9)
- CXCL10 (C-X-C motif chemokine ligand 10)
- RPSA (ribosomal protein SA)
- LGALS9 (galectin 9)
- LSAMP (limbic system associated membrane protein)
- MAPK1 (mitogen-activated protein kinase 1)
- PSMD7 (proteasome 26S subunit, non-ATPase 7)
- CCL2 (C-C motif chemokine ligand 2)
- SOAT1 (sterol O-acyltransferase 1)
- CXCR4 (C-X-C motif chemokine receptor 4)
- TP63 (tumor protein p63)
- TNFSF10 (TNF superfamily member 10)
- ARHGEF2 (Rho/Rac guanine nucleotide exchange factor 2)
- CD163 (CD163 molecule)
- RABEPK (Rab9 effector protein with kelch motifs)
- LANCL1 (LanC like glutathione S-transferase 1)
- CXCL13 (C-X-C motif chemokine ligand 13)
- EBNA1BP2 (EBNA1 binding protein 2)
- ADAMTS13 (ADAM metallopeptidase with thrombospondin type 1 motif 13)
- LAMP3 (lysosome associated membrane protein 3)
- TLR8 (toll like receptor 8)
- PPP1R2C (PPP1R2 family member C)
- HAVCR2 (hepatitis A virus cellular receptor 2)
- ARMH1 (armadillo like helical domain containing 1)
- H3P28 (H3 histone pseudogene 28)
